Organism: Homo sapiens
Source: MSigDB 2026.2.Hs, GO biological process

Members (8):
CD59 CR1L CD55 IL4 IL13 CR1 CLU CFH

Gene set: GOBP_REGULATION_OF_COMPLEMENT_DEPENDENT_CYTOTOXICITY
regulation of complement-dependent cytotoxicity
Exact source: GO:1903659
